ALK (ALK receptor tyrosine kinase)
Homo sapiens, KEA3, HIPPIE library

Content: binding partners from HIPPIE

Interacting proteins (82):
ACTB ACTN4 ALK BCAR1 BICD2 CDK13 CENPF CORO1C DUSP19 EIF4B EPHA1 EPHB2 ERRFI1 FLII FOLH1 GAK GRB2 H1-4 H1-5 HSP90AA1 HSP90AB1 HSPD1 IKBKG ILK IRF7
IRS1 IRS4 JAK2 JAK3 KRT18 KRT74 LTK MAP2K7 MAP3K1 MAP3K3 MAP3K4 MAP3K5 MAPK1 MAPK8IP3 MDK MEP1B MTIF2 MYBPC2 MYBPC3 MYH10 MYH9 MYLK MYO6 NPM1 PDLIM3
PDX1 PIK3CB PIK3R1 PKM PLCB2 PLCG1 PPM1A PRKAA1 PRKCQ PTN PTPRB PTPRG PTPRJ PTPRZ1 PXN RAB35 RAD17 RASA1 SHC1 SHC3 SMC6 SOCS1 SOCS5 SRC STAT3
TNFRSF8 TNK2 TUBB4B UBASH3A VAV3 VIM ZC3HC1
